SPATA33 (Homo sapiens): relations recorded in curated interaction databases

SPATA33 interacts with ACOT2 (IntAct/BioGRID) [PMID 28514442, 33961781]; AKT1 (BioGRID) [PMID 34941261]; AP1B1 (BioGRID) [PMID 33961781]; AP1G1 (BioGRID) [PMID 33961781]; AP1M1 (BioGRID) [PMID 33961781]; AP1S1 (BioGRID) [PMID 33961781]; AP1S2 (BioGRID) [PMID 33961781]; ATG16L1 (BioGRID) [PMID 33087875]; DTWD1 (BioGRID) [PMID 33961781]; LBX2 (BioGRID) [PMID 33961781]; MAPT (IntAct) [PMID 35063084]; MTERF3 (BioGRID) [PMID 33961781]; PPP3CA (BioGRID) [PMID 33961781]; PPP3CB (BioGRID) [PMID 33961781]; PPP3CC (IntAct/BioGRID) [PMID 32296183, 33961781]; PPP3R1 (BioGRID) [PMID 33961781]; RUBCN (BioGRID) [PMID 33961781]; TCF15 (BioGRID) [PMID 33961781]; VDAC2 (BioGRID) [PMID 33087875]; ZNF492 (BioGRID) [PMID 33961781].